hypotonia, ataxia, and delayed development syndrome
Homo sapiens, Alliance of Genome Resources disease annotations

A syndrome that is characterized by congenital hypotonia, delayed psychomotor development, variable intellectual disability with speech delay, variable dysmorphic facial features, and ataxia, often associated with cerebellar hypoplasia and that has material basis in heterozygous mutation in the EBF3 gene on chromosome 10q26.

Identifier: DOID:0081176
Synonyms: EBF3-RELATED CONDITION; EBF3-RELATED DISORDER; HADDS
Parent terms: is a autosomal dominant disease; is a syndrome; is a Ataxia; is a Muscle Hypotonia; is a Developmental Disabilities
Evidence codes: IAGP association of genotype and phenotype; IEA electronic annotation

Associated genes (4):
- EBF1 (EBF transcription factor 1): implicated via orthology, IEA based on kn (Dme)
- EBF2 (EBF transcription factor 2): implicated via orthology, IEA based on kn (Dme)
- EBF3 (EBF transcription factor 3): implicated via orthology, IEA based on kn (Dme) | implicated, IAGP
- EBF4 (EBF transcription factor 4): implicated via orthology, IEA based on kn (Dme)
